Organism: Mus musculus
Source: Alliance of Genome Resources curated wild-type expression
Aspect: anatomical structure
Further genes annotated only to more specific terms: 3606

Genes expressed here (177):
- Ms4a3: (TS23, immunohistochemistry) PMID:15704002
- Hoxb7 (homeobox B7): (TS15, RNA in situ) PMID:8096483; (TS20, RNA in situ) PMID:8096483; 3 more
- Ctnnd2: (TS23, RNA in situ) PMID:9342840
- Nsd2: (TS21, RNA in situ) PMID:9618163
- Atp6v1b1: (TS23, RNA in situ) PMID:21267068
- Slc3a2: (TS20, knock-in reporter) PMID:21711689
- Rcor2: (TS24, RNA in situ) PMID:15226823
- Sod1: (TS23, immunohistochemistry) PMID:18716442
- Tshz3: (TS22, RNA in situ) PMID:39420202; (TS24, RNA in situ) PMID:39420202; 1 more
- Ifrd1: (TS17, RNA in situ) PMID:9722946; (TS20, RNA in situ) PMID:9722946
- Cdh2: (TS20, immunohistochemistry) PMID:9240562
- Plxnd1: (TS20, RNA in situ) PMID:12412018; (TS26, RNA in situ) PMID:12412018
- Sox10 (SRY (sex determining region Y)-box 10): (TS20, immunohistochemistry) PMID:28322798
- Atp1a1: (TS24, RNA in situ) PMID:8203495
- Nxpe2: (TS23, RNA in situ) PMID:21267068
- Pmp22 (peripheral myelin protein 22): (TS26, RNA in situ) PMID:8847735
- Rb1cc1: (TS25, immunohistochemistry) PMID:15375585
- Wnt10b: (TS20, northern) PMID:8875992
- Foxs1 (forkhead box S1): (TS19, knock-in reporter) PMID:15872002
- Mcc: (TS20, knock-in reporter) PMID:22016184
- Tdg: (TS26, RNA in situ) PMID:9794235
- Nrdc: (TS17, RNA in situ) PMID:9479496; (TS20, RNA in situ) PMID:9479496; 1 more
- Tcf12: (TS17, RNA in situ) PMID:10548422
- Sh3gl2: (TS20, RNA in situ) PMID:10816441
- Braf: (TS26, RNA in situ) PMID:28973166
- Slc12a2: (TS20, RNA in situ) PMID:11395011
- Sostdc1: (TS28, knock-in reporter) PMID:23994639
- Scg5: (TS26, RNA in situ) PMID:7824189
- Nfia: (TS19, RNA in situ) PMID:17530927
- Nefl: (TS21, immunohistochemistry) PMID:8482415; (TS17, RNA in situ) PMID:12620991; 1 more
- Qsox1 (quiescin Q6 sulfhydryl oxidase 1): (TS24, immunohistochemistry) PMID:18034316; (TS27, immunohistochemistry) PMID:18034316; 1 more
- Hspb8: (TS23, RNA in situ) PMID:22213583
- Tmem132e: (TS26, RNA in situ) PMID:35690356; (TS15, RNA in situ) PMID:35690356
- Prdm9: (TS17, immunohistochemistry) PMID:32000999
- Tfap2a: (TS15, RNA in situ) PMID:10079236
- Coro7: (TS26, RNA in situ) PMID:21130766
- Atp1b1: (TS23, RNA in situ) PMID:21267068
- Adam11: (TS15, RNA in situ) PMID:12088751
- Vezt: (TS21, RNA in situ) PMID:20188128
- Dmd: (TS21, RNA in situ) PMID:1429837
- Cbx2: (TS21, RNA in situ) PMID:9312051
- Nefm: (TS18, immunohistochemistry) PMID:15162501; (TS19, immunohistochemistry) PMID:11536426; 2 more
- Itga7: (TS19, RNA in situ) PMID:9019241
- Lpar2: (TS23, RNA in situ) PMID:21267068
- Eif2b2: (TS23, RNA in situ) PMID:21267068
- Plp1: (TS15, RNA in situ) PMID:9373029; (TS16, RNA in situ) PMID:1737990; 1 more
- Htt (huntingtin): (TS20, RNA in situ) PMID:8528205; (TS22, RNA in situ) PMID:8528205
- Smarcad1: (TS20, knock-in reporter) PMID:1489724; (TS23, RNA in situ) PMID:1489724; 6 more
- Slc12a4: (TS20, RNA in situ) PMID:11395011
- Wnk1: (TS23, RNA in situ) PMID:23451271; (TS17, RNA in situ) PMID:23451271; 3 more
- Vhl: (TS24, RNA in situ) PMID:8521303
- Crabp2: (TS17, RNA in situ) PMID:1333403; (TS20, RNA in situ) PMID:1333403; 1 more
- Kmt2a: (TS20, knock-in reporter) PMID:11536426
- Nedd8: (TS23, RNA in situ) PMID:15183309; (TS19, immunohistochemistry) PMID:12215427
- Bsg: (TS19, RNA in situ) PMID:9639355
- Atrx (ATRX, chromatin remodeler): (TS21, RNA in situ) PMID:7874112
- Eps15: (TS22, RNA in situ) PMID:7566980; (TS20, RNA in situ) PMID:7566980; 4 more
- Hnf1b: (TS15, knock-in reporter) PMID:10518496
- Trmt1l: (TS21, knock-in reporter) PMID:17198746; (TS22, knock-in reporter) PMID:17198746; 2 more
- Patz1 (POZ (BTB) and AT hook containing zinc finger 1): (TS20, RNA in situ) PMID:22886576; (TS17, RNA in situ) PMID:22886576
- Nrg3: (TS24, RNA in situ) PMID:9275162
- Ostf1: (TS22, knock-in reporter) PMID:28936620
- Itga4 (integrin alpha 4): (TS20, RNA in situ) PMID:8522070
- Hoxc8: (TS17, immunohistochemistry) PMID:1971213; (TS19, immunohistochemistry) PMID:1971213
- Foxj2 (forkhead box J2): (TS22, RNA in situ) PMID:11025217
- Ring1: (TS21, RNA in situ) PMID:9312051
- Hoxa7: (TS20, RNA in situ) PMID:10354475
- Bcs1l: (TS21, immunohistochemistry) PMID:17049929
- Dach1: (TS17, RNA in situ) PMID:10502109
- Hoxb8: (TS20, RNA in situ) PMID:7753831; (TS19, RNA in situ) PMID:7915198; 2 more
- Vbp1: (TS23, RNA in situ) PMID:9931330
- Fzd9: (TS19, RNA in situ) PMID:10198163
- Myot: (TS21, immunohistochemistry) PMID:11335118
- Kitl: (TS25, RNA in situ) PMID:1714375
- Pam16: (TS22, immunohistochemistry) PMID:12704206; (TS20, immunohistochemistry) PMID:12704206; 2 more
- Aldh1a3: (TS15, RNA in situ) PMID:11044606
- Dlx2: (TS16, RNA in situ) PMID:8098616; (TS17, RNA in situ) PMID:8098616
- Ntrk2: (TS22, RNA in situ) PMID:2555172
- Hmga1: (TS20, RNA in situ) PMID:8957086; (TS25, RNA in situ) PMID:8957086
- L1cam: (TS22, immunohistochemistry) PMID:8875322
- Atp1a2: (TS24, RNA in situ) PMID:8203495
- Tmem132a: (TS26, RNA in situ) PMID:35690356
- Foxd3: (TS17, RNA in situ) PMID:9767163
- Hoxb9: (TS19, RNA in situ) PMID:2567250; (TS17, RNA in situ) PMID:2567250; 2 more
- Chat: (TS21, RNA in situ) PMID:8756299
- Six4: (TS17, immunohistochemistry) PMID:9551859; (TS19, immunohistochemistry) PMID:9551859; 1 more
- Stmn2: (TS15, RNA in situ) PMID:9389448; (TS19, RNA in situ) PMID:9389448; 3 more
- Fktn: (TS20, RNA in situ) PMID:12408965; (TS19, RNA in situ) PMID:12408965
- Tfap2b: (TS21, RNA in situ) PMID:18635823
- Bace1: (TS21, RNA in situ) PMID:11032903; (TS28, RNA in situ) PMID:11032903
- Rai14: (TS20, RNA in situ) PMID:11042181
- Pbx3: (TS21, RNA in situ) PMID:16434237
- Irx2 (Iroquois homeobox 2): (TS19, RNA in situ) PMID:11520674
- Runx1: (TS15, knock-in reporter) PMID:17377529; (TS17, knock-in reporter) PMID:10226014
- Tub: (TS24, RNA in situ) PMID:9700199
- Rdh5: (TS18, RNA in situ) PMID:9539749
- Pkd1: (TS24, RNA in situ) PMID:10213389; (TS17, RNA in situ) PMID:10213389
- Gpx3: (TS25, RNA in situ) PMID:21948268; (TS22, RNA in situ) PMID:21948268; 10 more
- Irx1: (TS19, RNA in situ) PMID:11520674
- Lypd1: (TS23, RNA in situ) PMID:21267068
- Cops5 (COP9 signalosome subunit 5): (TS23, RNA in situ) PMID:15183309
- Mst1r: (TS21, RNA in situ) PMID:8545120; (TS25, RNA in situ) PMID:8545120; 1 more
- Csnk2a1: (TS17, immunohistochemistry) PMID:8184654; (TS17, RNA in situ) PMID:8184654; 2 more
- Sp4: (TS20, RNA in situ) PMID:8660867
- En1: (TS20, northern) PMID:2892757
- Ybx3: (TS24, RNA in situ) PMID:15226823
- Hoxb5: (TS17, RNA in situ) PMID:15053971
- Ahr: (TS20, immunohistochemistry) PMID:12215427; (TS16, immunohistochemistry) PMID:12215427; 1 more
- Myc: (TS20, RNA in situ) PMID:2911736
- Dhrs3: (TS22, RNA in situ) PMID:9853961
- Hoxa10: (TS20, RNA in situ) PMID:10354475
- Insm1 (insulinoma-associated 1): (TS20, RNA in situ) PMID:18205207
- Epc1: (TS25, immunohistochemistry) PMID:17192267
- Tmsb4x (thymosin, beta 4, X chromosome): (TS20, RNA in situ) PMID:7739809
- Lrrtm1: (TS23, RNA in situ) PMID:21267068
- Peg12: (TS19, RNA in situ) PMID:10534617
- Bhlhe41: (TS17, RNA in situ) PMID:12175508
- Mycn: (TS21, RNA in situ) PMID:1459449; (TS15, RNA in situ) PMID:8404543; 3 more
- Pax3: (TS19, RNA in situ) PMID:9389448; (TS19, RNA in situ) PMID:2022185; 3 more
- Dgkz (diacylglycerol kinase zeta): (TS21, RNA in situ) PMID:9657393; (TS20, RNA in situ) PMID:9657393; 1 more
- Slc12a6: (TS20, RNA in situ) PMID:11395011
- Tubb3: (TS16, immunohistochemistry) PMID:12217323
- Eaf2: (TS18, RNA in situ) PMID:14517999; (TS20, RNA in situ) PMID:14517999; 1 more
- Cep43: (TS22, knock-in reporter) PMID:29982567
- Frat1: (TS20, knock-in reporter) PMID:10534617; (TS25, knock-in reporter) PMID:10534617
- Wwox: (TS26, immunohistochemistry) PMID:15026124
- Akt1: (TS23, RNA in situ) PMID:9620559
- Hoxa3: (TS20, RNA in situ) PMID:2444477; (TS17, RNA in situ) PMID:2444477; 1 more
- Atp1a3: (TS24, RNA in situ) PMID:8203495; (TS17, RNA in situ) PMID:8203495
- Gjd2 (gap junction protein, delta 2): (TS20, RNA in situ) PMID:11117498
- Dkc1: (TS22, RNA in situ) PMID:10903840
- Mecp2: (TS24, RNA in situ) PMID:15780747; (TS20, RNA in situ) PMID:15780747; 1 more
- Zfp40: (TS20, RNA in situ) PMID:8432396; (TS17, RNA in situ) PMID:8432396; 1 more
- Scg3: (TS23, RNA in situ) PMID:21267068
- Zfp2: (TS20, RNA in situ) PMID:3409867
- Bmi1: (TS20, RNA in situ) PMID:7715727
- Sh3gl3: (TS20, RNA in situ) PMID:10816441
- Epha5: (TS18, knock-in reporter) PMID:19326470; (TS23, knock-in reporter) PMID:19326470
- Hoxc9: (TS18, RNA in situ) PMID:1723949; (TS21, RNA in situ) PMID:1723949
- Dnajb5: (TS23, RNA in situ) PMID:21267068
- Rest (RE1-silencing transcription factor): (TS19, RNA in situ) PMID:7697725
- Gdi1: (TS20, RNA in situ) PMID:7543319; (TS24, RNA in situ) PMID:7543319
- Ncam1: (TS20, RNA in situ) PMID:1421527; (TS21, RNA in situ) PMID:1421527
- Hoxa4: (TS20, northern) PMID:2441396; (TS17, RNA in situ) PMID:19833123
- Hoxb6: (TS19, RNA in situ) PMID:8104549; (TS19, RNA in situ) PMID:8786996; 2 more
- Pkd2: (TS21, immunohistochemistry) PMID:10409293
- Hoxc6: (TS20, RNA in situ) PMID:7918106
- Add2: (TS23, RNA in situ) PMID:21267068
- Isl2: (TS21, immunohistochemistry) PMID:8756299
- Hmgb1: (TS17, RNA in situ) PMID:8180479
- Pou2f2: (TS20, RNA in situ) PMID:1550677
- Pcdh1: (TS23, RNA in situ) PMID:18729229
- Bdnf (brain derived neurotrophic factor): (TS20, RNA in situ) PMID:18760367
- Heyl: (TS15, RNA in situ) PMID:11044625
- Aspm (abnormal spindle microtubule assembly): (TS24, RNA in situ) PMID:12351193
- Clcn2: (TS20, RNA in situ) PMID:11395011
- Mgll: (TS22, RNA in situ) PMID:21345367
- Il11ra2: (TS23, RNA in situ) PMID:7813775
- App: (TS21, RNA in situ) PMID:11032903; (TS28, RNA in situ) PMID:11032903
- Map3k12: (TS23, RNA in situ) PMID:9010475; (TS25, RNA in situ) PMID:9010475
- Meg3: (TS22, RNA in situ) PMID:9626496
- Nme1: (TS22, knock-in reporter) PMID:12848338; (TS20, knock-in reporter) PMID:12848338
- Nyap1: (TS23, RNA in situ) PMID:21267068
- Tmsb10: (TS19, RNA in situ) PMID:8925915; (TS15, RNA in situ) PMID:8925915; 2 more
- Hoxa9: (TS20, RNA in situ) PMID:7667266; (TS20, RNA in situ) PMID:10354475
- Cdh11: (TS22, RNA in situ) PMID:7750649; (TS24, RNA in situ) PMID:7750649; 1 more
- Rogdi: (TS20, RNA in situ) PMID:38172607; (TS22, RNA in situ) PMID:38172607
- Wnt10a: (TS20, northern) PMID:8875992
- Isl1: (TS17, RNA in situ) PMID:9664688; (TS21, immunohistochemistry) PMID:8756299
- Eps15l1: (TS22, immunohistochemistry) PMID:10906484; (TS20, immunohistochemistry) PMID:10906484
- Crabp1: (TS15, RNA in situ) PMID:1333403; (TS22, RNA in situ) PMID:1333403; 1 more
- Bnc2: (TS27, knock-in reporter) PMID:26923665; (TS27, immunohistochemistry) PMID:26923665
- Hoxa6: (TS20, RNA in situ) PMID:10354475
- Ackr1: (TS20, immunohistochemistry) PMID:11444905
- Itga3: (TS21, RNA in situ) PMID:9019241
- En2: (TS20, northern) PMID:2892757
- Csnk2b: (TS17, immunohistochemistry) PMID:8184654; (TS20, immunohistochemistry) PMID:8184654; 2 more

Structure: spinal ganglion
Identifier: EMAPA:16667
Parent terms: is a peripheral nervous system ganglion; is a spinal ganglion or nerve; is a sensory ganglion; part of spinal component of peripheral nervous system
Child terms with annotated genes: dorsal root ganglion (3727)
